# JAK1 (Janus kinase 1)

Organism: Homo sapiens
Source: KEA3, GTEx.coexp library
Content: genes co-expressed with the kinase across GTEx samples

Co-expressed genes (300):
NIPBL, PPM1D, PICALM, MCUB, PTPN12, RBL2, PATL1, CWC22, TRIM56, ROBO4, DIAPH2, IGF2R, IFI16, MOB1A, BLOC1S5, MAN1A1, KLF7, ELK3, ZBTB24, FHIP2A, RELA, ROCK2, CALCOCO2, WDR81, RNF169,
SNAP23, TRIM38, PAK2, ADAMTS2, MAML2, GNB4, ATXN1L, CNOT8, MMP14, MDFIC, DDX6, PRXL2C, GIMAP5, UBE4A, PRKCH, STAG1, MFAP3, CDKAL1, SAR1A, CAV1, WHAMM, ZNF317, COLGALT1, PIK3R4, ADH1B,
SCAF8, RASA3, ADPRM, RBM3, TIMP3, MAN2B1, ZNF805, DSE, ADAMTS12, RECQL, FBXO38, LINC02202, BTN2A3P, BNIP2, ERICH1, MED13L, ADAMTS5, TNFAIP8, XRN1, ARNT, CPM, CD300LG, FOXN3, SVEP1, RNF125,
VKORC1L1, RIPK1, SNW1, DDX3X, ARID5B, USP8, CD68, ZNF699, ELF1, RELL1, PIK3CA, ICAM2, RBM7, ADAM17, UBE2D3, STAG2, M6PR, MED1, RBMS2, WDR26, SLC25A24, PBRM1, TMEM43, ZNF217, ZNF548,
DENND4C, TTC27, FXYD5, RHOA, SLFN11, PML, MRE11, DERL1, TGFBR3, PHC3, HECA, EHD2, LSM8, CDV3, THADA, FNDC3B, ZNF792, NOP14, NRP1, GON4L, STAT5A, USP39, FKBP5, NUP160, NSMAF,
TBC1D15, CARD8, SH2B3, IQGAP1, ADGRL4, LINC01537, VPS26C, LAMC1, WASHC2C, HIPK3, KLF6, CD93, GALNT15, GPR146, RBMS1, UVRAG, NPAT, ANO6, WDR70, SLC66A1LP, DAB2, ERAP1, SPG11, NID1, EBF1,
HPS3, GIMAP1, TBC1D23, SCAF11, FAM241A, DOCK11, VWF, GTF3C3, TAF2, VTI1A, CDYL, GNL3L, RC3H2, PRKD3, LRRC8C, SYNE3, PDGFRB, AQR, HMGN4, ANXA5, SP140L, SMARCE1, PXDN, CLEC2B, IFNGR1,
NRIP1, DHX8, HEXA, SLFN5, AKAP8, DDX46, APOL3, LIMS1, NCOA3, PTPRM, MAP3K2, CYP20A1, SRPX, RAP1B, GIMAP6, TRIM4, LAMC1-AS1, ELF4, MIS18BP1, TBC1D2B, SP3, RPS6KA3, SMG1P5, PPARG, STK17B,
ARHGAP29, DRAM2, ZNF264, SLC38A2, KLF11, TANK, SDE2, CCDC50, NEDD9, NCSTN, PRKAA1, VPS13B, ZBTB2, DPYD, ESYT1, BFAR, MCMBP, ZFP36L2, PALM2AKAP2, CNOT6L, LEPROT, CREB1, RPLP2, XRN2, ZBTB16,
FGD5, GIMAP4, GIMAP8, ACOT9, SEC11A, TSPAN4, SIN3A, DHX38, ATXN3, ABRAXAS1, FZD4, KDM5A, MMRN2, KDM7A, HEXB, ASAP1, WTAP, RRAGC, RIC1, ARHGAP17, SEC24B, SH3GLB1, MKLN1, MGAT1, NCK1,
EIF4B, RNF135, CALHM2, TENT2, ZDHHC7, WASHC5, SNTB2, SMNDC1, SWAP70, ZNF845, SNX2, ZNF791, SRPX2, LYST, MSN, AIDA, TAF1, PDCD1LG2, YME1L1, NUP153, FLI1, PLXND1, ZNFX1, WASHC4, ALDH16A1,
HBP1, FNIP1, EIF4EBP2, EPS8, SP100, CCNT1, ZNF800, GIMAP7, CBLB, TGFBR2, GARRE1, AGTR1, NUB1, ETS1, FOXO3, BTG1, IL1R1, CD36, SLC30A6, BMP6, SMCR8, POLR3C, CTSC, TGS1, KAT6A
